Set: MP_ABNORMAL_COCHLEAR_IHC_AFFERENT_INNERVATION_PATTERN
Species: Mus musculus
Database: MSigDB 2026.2.Mm, Mammalian Phenotype Ontology
Description: any changes in the placement, morphology or number of afferent terminals and/or their synapses in the cochlear IHC region
Exact source: MP:0004746

Members (11):
- Acan (aggrecan)
- Cacna1d (calcium channel, voltage-dependent, L type, alpha 1D subunit)
- Calca (calcitonin/calcitonin-related polypeptide, alpha)
- Clrn1 (clarin 1)
- Esr2 (estrogen receptor 2 (beta))
- Gabrb3 (GABRB3, gamma-aminobutyric acid type A receptor subunit beta 3)
- Kcnma1 (potassium large conductance calcium-activated channel, subfamily M, alpha member 1)
- Ntrk3 (neurotrophic tyrosine kinase, receptor, type 3)
- Psap (prosaposin)
- Slitrk6 (SLIT and NTRK-like family, member 6)
- Wbp2 (WW domain binding protein 2)
